Organism: Schizosaccharomyces pombe
Source: PomBase single-locus phenotype annotations

Genes whose perturbation gives this phenotype (1):
- cdc42 (Rho family GTPase Cdc42): cdc42-sfGFP-SW (fusion_or_chimera, Not assayed or wild type, microscopy) PMID:41855172; cdc42-mCherry-SW (fusion_or_chimera, Not assayed or wild type, microscopy) PMID:41855172

Further genes annotated to more specific terms (13):
leu1, cdc8, slm1, twf1, dni1, rng9, acp1, prm1, fus1, acp2, gpd1, shk2, rng8

Phenotype: abnormal cell fusion during mating
A cellular process phenotype in which plasma membrane fusion involved in cytogamy is abnormal.
Identifier: FYPO:0000412
Synonyms: abnormal cell fusion during conjugation; abnormal plasma membrane fusion involved in cytogamy
Parent terms: is a abnormal mating
Child terms with annotated genes: abolished cell fusion during mating (11); transient cell fusion during mating (1); increased duration of cell fusion during mating (4)
